Organism: Homo sapiens
Source: Enrichr library Rummagene kinases
Set type: gene sets mined from supplementary tables of open-access papers
Resource: https://rummagene.com/

Genes (155):
AKT1, AKT2, AKT3, APAF1, ATM, BAD, BAG1, BAG3, BAG4, BAK1, BAX, BCL10, BCL2, BCL2A1, BCL2L1, BCL2L11, BCL2L2, BCLAF1, BFAR, BID, BIK, BIRC2, BIRC3, BIRC5, BIRC6,
BIRC8, BNIP2, BNIP3, BNIP3L, BOK, BRAF, CARD6, CASP1, CASP14, CASP2, CASP3, CASP4, CASP5, CASP6, CASP7, CASP8, CASP9, CD40, CD40LG, CD70, CFLAR, CHUK, CIDEA, CIDEB, CRADD,
CSF2RB, CYCS, DAPK1, DAXX, FADD, FAS, FASLG, GADD45A, GZMB, GZMH, HELLS, HMGB1, HMGB2, HRK, IGF1R, IKBKB, IKBKE, IKBKG, IL1A, IL1B, IL1R1, IL1RAP, IL3, IL3RA, IRAK1,
IRAK2, IRAK3, IRAK4, IRF1, IRF2, IRF3, IRF4, IRF5, IRF6, IRF7, JUN, LMNA, LMNB1, LTA, LTBR, MAP2K4, MAP3K1, MAP3K14, MAPK10, MCL1, MDM2, MYD88, NFKB1, NFKB2, NFKBIA,
NFKBIE, NGF, NGFR, NR3C1, NTRK1, PARP1, PIK3CA, PIK3CB, PIK3CD, PIK3CG, PIK3R1, PIK3R2, PIK3R3, PIK3R5, PPP3CA, PPP3CB, PPP3CC, PPP3R1, PPP3R2, PRF1, PRKACA, PRKACB, PRKAR1A, PRKAR2A, PRKAR2B,
PYCARD, RELA, RIPK1, RIPK2, SCAF11, TFG, TNF, TNFRSF10A, TNFRSF10B, TNFRSF10C, TNFRSF10D, TNFRSF11B, TNFRSF1A, TNFRSF1B, TNFRSF21, TNFRSF25, TNFRSF9, TNFSF10, TNFSF8, TOP2A, TOP2B, TP53, TP53BP2, TP73, TRADD,
TRAF1, TRAF2, TRAF3, TRAF6, XIAP

Gene set: PMC4767490-oncotarget-06-43048-s003.xls-apoptosis genes-ABL1 ABL1
Study: PMC4767490
